Relations of Homo sapiens HPGDS in curated interaction databases, through Pathway Commons

HPGDS interacts with ABHD17A (IntAct/BioGRID) [PMID 25416956, 31515488]; ARRDC3 (IntAct/BioGRID) [PMID 25416956, 32296183]; C14orf39 (IntAct/BioGRID) [PMID 32296183]; CPNE3 (IntAct/BioGRID) [PMID 30021884]; HK3 (HPRD) [PMID 11068878]; LIF (IntAct/BioGRID) [PMID 32296183]; MELTF (IntAct/BioGRID) [PMID 25416956, 31515488]; PDE3B (IntAct/BioGRID) [PMID 32296183].